Organism: Arabidopsis thaliana
Source: Gene Ontology annotations
Aspect: molecular function
Evidence codes: EXP inferred from experiment; IBA biological aspect of ancestor; IDA direct assay; IEA electronic annotation; IMP mutant phenotype

Genes annotated directly (4):
- KASI (3-ketoacyl-acyl carrier protein synthase I): enables, IEA; IBA
- KAS III (3-ketoacyl-acyl carrier protein synthase III): enables, IEA
- AT2G04540 (Beta-ketoacyl synthase): enables, EXP PMID:28202596; IEA; IBA
- FAB1 (fatty acid biosynthesis 1): enables, IDA PMID:12148534; IMP PMID:12148534; IEA; IBA

GO term: 3-oxoacyl-[acyl-carrier-protein] synthase activity
Catalysis of the reaction: acyl-[acyl-carrier protein] + malonyl-[acyl-carrier protein] = 3-oxoacyl-[acyl-carrier protein] + CO2 + [acyl-carrier protein].
Identifier: GO:0004315
Synonyms: 3-oxoacyl-[acyl-carrier protein] synthase activity; 3-oxoacyl-ACP synthase activity; ketoacyl-ACP synthase activity
Parent terms: is a acyltransferase activity, transferring groups other than amino-acyl groups
